# peptidyl-serine phosphorylation

Organism: Saccharomyces cerevisiae S288C
Source: Gene Ontology annotations
Aspect: biological process
Evidence codes: IDA direct assay; IGI genetic interaction; IMP mutant phenotype

The phosphorylation of peptidyl-serine to form peptidyl-O-phospho-L-serine.

Genes annotated directly (7):
- TOR1 (phosphatidylinositol kinase-related protein kinase TOR1): involved in, IDA (has input YPK3) PMID:26582391
- TPK1 (cAMP-dependent protein kinase catalytic subunit TPK1): involved in, IDA (part of double-strand break repair via nonhomologous end joining; has input NEJ1) PMID:34244791; IDA (part of protein import into nucleus; has input NEJ1) PMID:34244791; IMP (part of double-strand break repair via nonhomologous end joining; has input NEJ1) PMID:34244791; IMP (part of protein import into nucleus; has input NEJ1) PMID:34244791
- YPK3 (putative protein kinase YPK3): involved in, IMP (has input RPS6B; has input RPS6A) PMID:25767889; IDA (has input RPS6B; has input RPS6A) PMID:26582391; IGI with YPK3, YPK2 (has input RPS6B; has input RPS6A) PMID:26582391; IMP (has input RPS6B; has input RPS6A) PMID:26582391
- ISR1 (putative protein kinase ISR1): involved in, IGI with GFA1 (has input GFA1) PMID:32579556; IMP (has input GFA1) PMID:32579556
- ATG1 (serine/threonine protein kinase ATG1): involved in, IMP (part of cellular response to nitrogen starvation) PMID:33536246
- TDA1 (protein kinase TDA1): involved in, IMP (has input HXK2) PMID:22289182; IMP (has input HXK2) PMID:25593311
- IPL1 (aurora kinase): involved in, IDA PMID:24558497

Identifier: GO:0018105
Parent terms: is a protein phosphorylation
